# LBX1 (ladybird homeobox 1)

Organism: Homo sapiens
Source: ChEA3 tissue library, all tissues
Content: genes co-expressed with the factor in samples of this tissue

Co-expressed genes (300):
TLX1, FBP2, STAC3, MYOT, MYLK2, TMOD4, ATP2A1, KLHL38, MYOZ1, SLN, TNNC2, CKM, MYBPC2, MYBPC1, TNNI2, PGAM2, SMTNL1, ACTA1, MYADML2, ANKRD23, PYGM, CACNG1, AMPD1, CASQ1, PPDPFL,
CACNA1S, SYPL2, RPL3L, TNNT1, SGCA, C10orf71, RP11-451G4.2, ADSS1, ASB10, TMEM38A, FHL3, TNNT3, DHRS7C, SCN4A, FITM1, COX6A2, UCP3, ACTN3, ENO3, SMTNL2, MYL1, MYF6, TXLNB, TRIM54, CA3,
MYH2, PLPP7, SMCO1, CRABP1, TRDN, SH3BGR, PERM1, LRRC14B, HJV, TMEM52, STK32B, DUSP13B, RYR1, APOBEC2, PEBP4, NT5C1A, TCAP, FHL1, VGLL2, LRRC39, KLHL41, SEMA6C, MB, PRKAG3, CORO6,
SHISA4, ART1, PDLIM3, MYOZ3, ASB2, LRRC20, RPL7P3, KLHL40, DUSP29, KCNJ12, SOSTDC1, MYPN, JPH2, IDI2, YIPF7, MYL11, CLCN1, COQ8A, CNR1, SRL, RP11-766F14.2, AK1, TNNC1, PPP1R3A, JPH1,
LMOD2, PROB1, SYNM, RTN2, AGL, PPP1R3C, CALML6, CAPN3, MYH1, GAMT, ABRA, OBSCN, XIRP2, SGCG, ASB15, TCEA3, CAND2, DES, MYOM3, SVIL, SRPK3, MSS51, LDB3, STYXL2, SMYD1,
PFKFB1, TPM2, CACNB1, TNNI1, PACSIN3, FBXO40, RBM24, CAVIN4, BIN1, USP13, PGM1, SMPX, SPEG, FXYD1, FYCO1, ART3, CLIC5, MUSTN1, NEB, HSPB6, UNC45B, DUSP26, LRRC2, ALPK3, DYRK1B,
CSRP3, ANKRD2, CMYA5, CKMT2, MYOM1, SYNPO2L, GYS1, KBTBD12, CAP2, PHKA1, PTP4A3, NRAP, ADPRHL1, ACTN2, SYNPO, SLC25A4, PGPEP1L, SNTA1, TBX1, HOXC10, MYOM2, PDE4DIP, MYH7, HSPB2-C11orf52, ACHE,
TCF12, MACROD1, KLHL31, DCAF6, MYLK4, GRIP2, ASB11, PFKM, MYL6B, ASB5, CHCHD10, TTN, SLC25A12, TACC2, YBX3, PKIA, STBD1, CH17-472G23.4, POPDC3, HSPB2, PINK1, ABLIM2, PPP1R1A, HHATL, PPP1R27,
MAMSTR, BTBD1, DDIT4L, LMCD1, PLCD4, HSPB8, MYL3, KLHL34, RNF123, MYO18B, PHKG1, KCNJ11, LDHD, TRIM63, DNAJB5, HRC, CAV3, WI2-1896O14.1, CRAT, BCAP31P1, C19orf47, RASA4B, AC013461.1, PPP2R3A, LRRC38,
SCN1B, RP11-91P24.3, KIF1C, CLTCL1, MEIS2, SSPN, S100A1, SLC6A5, MAPK12, CTDNEP1, MAFA, RAPSN, CYB5R1, CACNG6, GPD1L, DDN, POLDIP2, TBX15, DFFBP1, PPM1J, RAD23A, CHRND, KRT17P4, CHRNA10, SIX1,
CFL2, HIGD1AP16, RHOBTB1, HOXA4, OPTN, AC007325.4, RP11-64B16.2, NOVA1, NEXN, IPO13, ITGB1BP2, MYO18A, MAB21L2, ZBTB47, CACNA2D1, SVIL2P, ANKRD39, KLHL30, PADI2, FNDC5, SLC25A11, DEPTOR, LMOD3, RPL30P13, ZYG11B,
NMRK2, KCNS3, RASA4, RP11-861E21.3, RRAD, LAMP5, HMGCLL1, RP11-689J19.1, XIRP1, MYOG, RGS9BP, GOT2, FSD2, NEURL1, DVL1, RPL7P39, EEF1A2, HSPB3, RP5-849H19.2, MEIS1, PPP1R3B, RCC1L, PHYH, PDK2, SLC29A2
